Organism: Homo sapiens
Source: Harmonizome dataset DisGeNET Gene-Disease Associations
Set type: disease
Association: gene-disease associations curated from genetic association studies
Measurement: genetic association by data aggregation from genome-wide association and other genetic association studies

Genes (43):
ACACB, ADH1B, AGO2, AKR1A1, ALDH2, BCL2, BCL2A1, BDNF, CALCR, CALR, CD274, CD44, CDKN2A, CENPH, CRP, CYP1A1, EIF4E, ETS2, GAPDH, GJB2, GRK6, HGF, IL2, IL6, ING4,
LYVE1, MTDH, NBN, NGFR, NLRP2, PDCD1, PDPN, PRPF31, RCAN1, S100A9, SLC6A8, SMUG1, SOX2, SPARC, TNF, TP53, TWIST1, VEGFC

Gene list: Hypopharyngeal Cancer
Link: https://www.disgenet.org/browser/0/1/0/C0153398
